rab9
Homo sapiens, Enrichr library Jensen TISSUES

Set type: genes or proteins expressed in a tissue or cell type
Resource: http://tissues.jensenlab.org/

Genes (50):
AGFG1, DENND1A, DENND3, DENND5A, GCC2, GDI2, INTS6L, OSBPL11, OSBPL9, PABIR2, PLEKHM2, RAB10, RAB12, RAB14, RAB17, RAB18, RAB19, RAB1B, RAB20, RAB22A, RAB23, RAB24, RAB25, RAB28, RAB2A,
RAB32, RAB33B, RAB35, RAB37, RAB3A, RAB40AL, RAB4A, RAB4B, RAB4BP, RAB6A, RAB8A, RAB9A, RAB9B, RABAC1, RBMX2, RHOBTB3, RNF128, SGSM1, SGSM2, STX10, SYT13, SYTL5, TBC1D15, TGOLN2, TSR2
